Gene set: GOBP_HINDBRAIN_DEVELOPMENT
Species: Homo sapiens
Database: MSigDB 2026.2.Hs, GO biological process
Description: hindbrain development
Exact source: GO:0030902

Members (85):
- TUBA1A (tubulin alpha 1a)
- EPHB1 (EPH receptor B1)
- SEZ6 (seizure related 6 homolog)
- NOG (noggin)
- CTNNB1 (catenin beta 1)
- FLNA (filamin A)
- CD3E (CD3 epsilon subunit of T-cell receptor complex)
- PAK1 (p21 (RAC1) activated kinase 1)
- TTBK2 (tau tubulin kinase 2)
- ATF5 (activating transcription factor 5)
- CLP1 (cleavage factor polyribonucleotide kinase subunit 1)
- OGDH (oxoglutarate dehydrogenase)
- NLGN4X (neuroligin 4 X-linked)
- NEUROD2 (neuronal differentiation 2)
- TRNP1 (TMF1 regulated nuclear protein 1)
- GART (phosphoribosylglycinamide formyltransferase, phosphoribosylglycinamide synthetase, phosphoribosylaminoimidazole synthetase)
- ATF2 (activating transcription factor 2)
- CEP290 (centrosomal protein 290)
- EGR2 (early growth response 2)
- PDSS2 (decaprenyl diphosphate synthase subunit 2)
- PSEN1 (presenilin 1)
- LHX1 (LIM homeobox 1)
- KCNC1 (potassium voltage-gated channel subfamily C member 1)
- HAP1 (huntingtin associated protein 1)
- OPHN1 (oligophrenin 1)
- ABAT (4-aminobutyrate aminotransferase)
- NCOA1 (nuclear receptor coactivator 1)
- WNT1 (Wnt family member 1)
- SHH (sonic hedgehog signaling molecule)
- UQCRQ (ubiquinol-cytochrome c reductase complex III subunit VII)
- FAIM2 (Fas apoptotic inhibitory molecule 2)
- BMP5 (bone morphogenetic protein 5)
- GRID2 (glutamate ionotropic receptor delta type subunit 2)
- RORA (RAR related orphan receptor A)
- ATP1B2 (ATPase Na+/K+ transporting subunit beta 2)
- MT-ND4 (mitochondrially encoded NADH dehydrogenase 4)
- SEZ6L (seizure related 6 homolog like)
- MDK (midkine)
- FZD4 (frizzled class receptor 4)
- ATP7A (ATPase copper transporting alpha)
- FOXC1 (forkhead box C1)
- BMP7 (bone morphogenetic protein 7)
- KCNE1 (potassium voltage-gated channel subfamily E regulatory subunit 1)
- ARL13B (ARF like GTPase 13B)
- NCOR2 (nuclear receptor corepressor 2)
- DLL1 (delta like canonical Notch ligand 1)
- COQ8B (coenzyme Q8B)
- SLC6A4 (solute carrier family 6 member 4)
- EN1 (engrailed homeobox 1)
- KIF14 (kinesin family member 14)
- DLC1 (DLC1 Rho GTPase activating protein)
- CBLN1 (cerebellin 1 precursor)
- SEZ6L2 (seizure related 6 homolog like 2)
- SEMA4C (semaphorin 4C)
- NCSTN (nicastrin)
- SSTR1 (somatostatin receptor 1)
- CTNNA2 (catenin alpha 2)
- MT-CO1 (mitochondrially encoded cytochrome c oxidase I)
- WHRN (whirlin)
- KNDC1 (kinase non-catalytic C-lobe domain containing 1)
- KDM2B (lysine demethylase 2B)
- SCN5A (sodium voltage-gated channel alpha subunit 5)
- PTBP2 (polypyrimidine tract binding protein 2)
- PROX1 (prospero homeobox 1)
- PTF1A (pancreas associated transcription factor 1a)
- SDF4 (stromal cell derived factor 4)
- FOXP2 (forkhead box P2)
- NAV2 (neuron navigator 2)
- ATIC (5-aminoimidazole-4-carboxamide ribonucleotide formyltransferase/IMP cyclohydrolase)
- ZNF365 (zinc finger protein 365)
- NEUROG3 (neurogenin 3)
- NRXN1 (neurexin 1)
- AGTPBP1 (ATP/GTP binding carboxypeptidase 1)
- EPHB2 (EPH receptor B2)
- HNRNPD (heterogeneous nuclear ribonucleoprotein D)
- NEUROD1 (neuronal differentiation 1)
- GRIN3A (glutamate ionotropic receptor NMDA type subunit 3A)
- GLI2 (GLI family zinc finger 2)
- PHOX2B (paired like homeobox 2B)
- HSPA5 (heat shock protein family A (Hsp70) member 5)
- CEND1 (cell cycle exit and neuronal differentiation 1)
- GPR161 (G protein-coupled receptor 161)
- MYO16 (myosin XVI)
- LPAR1 (lysophosphatidic acid receptor 1)
- WLS (Wnt ligand secretion mediator)
